Organism: Homo sapiens
Source: Harmonizome dataset GeneSigDB Published Gene Signatures
Set type: PubMedID
Association: gene-PubMedID associations by PubMedID of publication reporting gene signature
Measurement: association by data aggregation

Genes (23):
NDST1 GNG11 PLCB4 PDZD2 MT1F TFDP1 HNRNPR FEN1 ITGA3 WWC1 LEPROT NUP188 DFFB POLE3 ANP32B DUSP3 DIMT1 RBM10 UGCG RUVBL1 MTHFD2 MAP3K9 CCND1

Gene set: 20068086-ST1-2
Study: PMID:20068086
Link: http://genesigdb.org/genesigdb/signaturedetail.jsp?signatureId=20068086-ST1-2
